tuberous sclerosis
Drosophila melanogaster, Alliance of Genome Resources disease annotations

A hamartoma syndrome that is characterized by the growth of numerous noncancerous tumors in many parts of the body.

Identifier: DOID:13515
Synonyms: adenoma sebaceum; Bourneville's Disease; Bourneville's Syndrome; Bourneville disease; Bourneville phacomatosis; Bourneville phakomatosis
Parent terms: is a autosomal dominant disease; is a hamartoma syndrome; is a Multiple Primary Neoplasms; is a Nervous System Heredodegenerative Disorders; is a Neurocutaneous Syndromes; is a Malformations of Cortical Development, Group I; is a Hereditary Neoplastic Syndromes
Child terms with annotated genes: tuberous sclerosis 1 (1); tuberous sclerosis 2 (1)
Evidence codes: IEA electronic annotation

Associated genes (7):
- cher (cheerio): marker via orthology, IEA based on FLNA (Hsa)
- dpp (decapentaplegic): marker via orthology, IEA based on BMP4 (Hsa)
- gig (gigas): implicated, CEA (P{UAS-Tsc1.T}unspecified|P{UAS-gig.T}unspecified) PMID:11348591; CEA (P{UAS-Tsc1.T}unspecified|P{UAS-gig.T}unspecified) PMID:14559897 | marker via orthology, IEA based on TSC2 (Hsa) | implicated via orthology, IEA based on TSC2 (Hsa), Tsc2 (Mmu), tsc2 (Dre)
- mTor (mechanistic Target of rapamycin): implicated via orthology, IEA based on Mtor (Rno)
- Rheb (Ras homolog enriched in brain): implicated, CEA (P{UAS-Rheb.Pa}unspecified) PMID:22319582
- Thor (thor): implicated via orthology, IEA based on Eif4ebp1 (Rno)
- Tsc1 (Tsc1): implicated, CEA (Tsc1<Q600X>) PMID:11348592; CEA (P{UAS-Tsc1.T}unspecified|P{UAS-gig.T}unspecified) PMID:11348591; CEA (P{UAS-Tsc1.T}unspecified|P{UAS-gig.T}unspecified) PMID:14559897; 1 more
